Gene list: escape
Species: Homo sapiens
Database: Harmonizome dataset GeneRIF Biological Term Annotations
Set type: biological term
Association: gene-biological term associations from literature-supported statements describing functions of genes
Measurement: association by literature curation

Genes (205):
ACE ACTR1B ADAM10 ADAM17 AGO2 AIMP2 APCS API5 APOBEC3G APOE ARG2 B2M BAG6 BCL2L1 BIRC5 BMP7 BRAF BST2 BTLA C1QA C1QB CALR CASP3 CCL2 CCL5
CCNA2 CCR5 CD19 CD209 CD24 CD244 CD247 CD274 CD276 CD40 CD44 CD47 CD70 CD80 CD81 CD86 CDC42 CDKN1A CDKN2A CFH CFHR1 CIITA COL4A3 CRYGD CTSG
CXCL14 CXCL9 DAPK1 DDIT4 DLL4 DRAP1 DYRK1B E2F1 EBAG9 EGFR EIF2AK2 EIF2S1 EPHA2 ERAP1 ERAP2 ERBB2 ESR1 EYA1 EZH2 FAS FASLG FCN2 FGF23 FLG2 FN1
FOXP3 FYN GAPDH GDF15 GMDS GRP GSN HAVCR2 HLA-A HLA-B HLA-C HLA-E HLA-G HMGA1 HP HSD17B10 HSP90AA1 ICAM1 ID1 IDO1 IFNA1 IFNB1 IFNG IGF2 IGFBP7
IL15 IL17A IL18 IL6ST IL7 ITGA5 JAK1 KIR2DL2 KLF10 KLF9 KLLN KLRK1 KRAS L1CAM LAG3 LAIR1 LGALS1 LGALS3 LILRB1 LRRC3B MACROH2A1 MAX MCL1 MDM2 MECOM
MECP2 MICA MIF MIR10B MIR148A MIR210 MIR376A1 MLH1 MMP14 MMP7 MRTFA MSH2 MSH6 MTOR MUC1 MYCN MYD88 NCR3 NOG NOTCH3 NPC1 NRAS NRG1 PDGFRA PDGFRB
PDIA3 PGAM4 PIGA PIN1 PLD2 PLG PTEN PTGS2 PTK2 PTPN11 PTPN22 RAET1E RASSF1 RASSF5 REN RNASEL RNF5 RORA SAMHD1 SELENON SFN SIGLEC7 SKP2 SMAD7 SOCS3
SOX9 SRI STAT1 STAT3 TAP1 TAP2 TAPBP TCEA2 TGFB1 TIMP1 TLR4 TLR9 TNF TNFRSF21 TNFRSF6B TNFRSF9 TNFSF10 TNFSF13B TP53 TRIM5 TSHR UBTF ULBP2 ULBP3 VCAM1
VEGFA VHL VTCN1 WT1 ZEB1
